Relations of Homo sapiens TSG101 in curated interaction databases, through Pathway Commons

TSG101 interacts with AACS (BioGRID) [PMID 26344197]; AATF (BioGRID/HPRD) [PMID 14761944, 23146908]; ABCB6 (IntAct) [PMID 19549727]; ACAD8 (IntAct) [PMID 19549727]; ACTN4 (BioGRID) [PMID 26344197]; ADRB2 (BioGRID) [PMID 24561123]; AGO2 (BioGRID) [PMID 25681748]; AJUBA (IntAct/BioGRID) [PMID 32296183, 37219487]; AKAP9 (BioGRID) [PMID 18643869]; ALG2 (BioGRID) [PMID 16004603, 19520058, 20691033]; ANXA10 (BioGRID) [PMID 34032966]; AR (BioGRID/HPRD) [PMID 10508170, 23146908, 29859188]; ARFGAP2 (BioGRID) [PMID 26344197]; ARRDC1 (BioGRID) [PMID 21191027, 22315426, 33961781]; ASZ1 (BioGRID) [PMID 21880841]; ATP5PB (IntAct) [PMID 19549727]; ATXN2 (BioGRID) [PMID 19542561]; BAG4 (IntAct/BioGRID) [PMID 32296183]; BAG6 (BioGRID) [PMID 19542561]; BCAR1 (BioGRID) [PMID 27764233]; BCAS3 (IntAct/BioGRID) [PMID 25640309]; BCAS4 (BioGRID) [PMID 25640309]; BCR (BioGRID) [PMID 16778200]; BIRC2 (BioGRID) [PMID 21113135]; BIRC3 (BioGRID) [PMID 30948266].
TSG101 interacts with BLTP3A (IntAct/BioGRID) [PMID 27173435]; BRPF3 (IntAct/BioGRID) [PMID 31753913, 32296183]; BTF3 (BioGRID) [PMID 33961781]; C9orf78 (BioGRID) [PMID 35241646]; CAGE1 (IntAct/BioGRID) [PMID 32296183]; CAPRIN1 (BioGRID) [PMID 19542561]; CBL (BioGRID) [PMID 27764233]; CBX6 (IntAct) [PMID 37219487]; CBY1 (IntAct/BioGRID) [PMID 32296183]; CCDC88B (IntAct/BioGRID) [PMID 32296183]; CCHCR1 (IntAct/BioGRID) [PMID 32296183]; CCND3 (BioGRID) [PMID 30217970]; CD2AP (IntAct/BioGRID) [PMID 17853893]; CD63 (BioGRID) [PMID 35220892]; CD9 (BioGRID) [PMID 35220892]; CDC5L (IntAct) [PMID 20467437]; CDKN1A (BioGRID/HPRD) [PMID 11943869]; CDKN2D (BioGRID) [PMID 30217970]; CDS2 (IntAct/BioGRID) [PMID 21988832]; CEP55 (IntAct/BioGRID/HPRD) [PMID 16189514, 17556548, 17853893, 18948538, 19549727, 20176808 and 7 more]; CEP63 (IntAct/BioGRID) [PMID 32296183]; CERS2 (BioGRID) [PMID 33961781]; CFTR (IntAct) [PMID 36012204]; CGAS (BioGRID) [PMID 30471916]; CHD7 (IntAct/BioGRID) [PMID 35044719].
TSG101 interacts with CHMP4B (IntAct/BioGRID) [PMID 26496610]; CHMP5 (BioGRID) [PMID 27764233]; CHMP6 (BioGRID) [PMID 27764233]; CNOT7 (BioGRID) [PMID 30217970]; COPE (IntAct) [PMID 19549727]; COPS6 (IntAct) [PMID 19549727]; CPSF7 (BioGRID) [PMID 19542561]; CRK (BioGRID) [PMID 27764233]; CUL4A (BioGRID) [PMID 32235678]; DAPK3 (BioGRID) [PMID 23146908]; DAXX (IntAct/BioGRID/HPRD) [PMID 15033475]; DCP1A (BioGRID) [PMID 29395067]; DCTN2 (IntAct) [PMID 19549727]; DDX6 (BioGRID) [PMID 19542561]; DLAT (BioGRID) [PMID 19542561]; DMAP1 (IntAct/BioGRID/HPRD) [PMID 10888872, 15033475]; DMRTB1 (BioGRID) [PMID 30217970]; DNAJB1 (BioGRID) [PMID 26344197]; DNMT1 (HPRD) [PMID 10888872]; DPH2 (BioGRID) [PMID 26344197]; DPYSL2 (BioGRID) [PMID 26344197]; DSCR9 (IntAct) [PMID 35914814]; DZIP3 (IntAct/BioGRID) [PMID 19549727]; EDEM1 (BioGRID) [PMID 32423001]; EGFR (BioGRID) [PMID 25754235, 28065597].
TSG101 interacts with EGLN3 (BioGRID) [PMID 26972000]; EHHADH (IntAct) [PMID 19549727]; EIF3L (IntAct) [PMID 19549727]; EIF4B (BioGRID) [PMID 19542561]; ENO1 (IntAct) [PMID 19549727]; EP300 (BioGRID/HPRD) [PMID 10440698]; EPHA2 (BioGRID) [PMID 27764233]; ESR2 (BioGRID) [PMID 29509190]; EWSR1 (BioGRID) [PMID 19542561]; FAM110A (IntAct/BioGRID) [PMID 32296183]; FAM120C (BioGRID) [PMID 29395067]; FAM9B (IntAct/BioGRID) [PMID 25416956]; FASN (BioGRID) [PMID 19542561]; FBXO32 (BioGRID) [PMID 33462405]; FDPS (IntAct) [PMID 19549727]; FGFR1 (IntAct/BioGRID) [PMID 35384245]; FGFR4 (IntAct/BioGRID) [PMID 35384245]; FTL (IntAct) [PMID 19549727]; FYTTD1 (BioGRID) [PMID 33961781]; GGA1 (IntAct/BioGRID/HPRD) [PMID 15143060]; GGA3 (IntAct/BioGRID) [PMID 15039775]; GJA1 (IntAct/BioGRID) [PMID 19808888, 37219487]; GLI2 (IntAct/BioGRID) [PMID 35044719]; GMCL1 (HPRD) [PMID 12927808]; GOLM1 (IntAct/BioGRID) [PMID 32296183].
TSG101 interacts with GPRC5B (IntAct/BioGRID) [PMID 35044719]; GRB2 (IntAct/BioGRID) [PMID 19380743, 21706016, 31980649]; GUCY1B2 (IntAct) [PMID 35044719]; HAUS1 (IntAct/BioGRID) [PMID 25416956, 32296183]; HCK (IntAct/HPRD) [PMID 12029088]; HGS (BIND/IntAct/DIP/BioGRID/HPRD) [PMID 11916981, 12802020, 12900394, 12900395, 14505570, 14519844 and 10 more]; HIP1R (BioGRID) [PMID 26344197]; HMGN2 (BioGRID) [PMID 35831314]; HNF4A (BIND) [PMID 14988562]; HNRNPA1 (BioGRID) [PMID 35579947]; HNRNPUL1 (IntAct/BioGRID) [PMID 19542561, 19549727]; HSH2D (IntAct/BioGRID) [PMID 32296183]; IFITM1 (BioGRID) [PMID 34709727]; IMMT (IntAct) [PMID 19549727]; INCA1 (IntAct/BioGRID) [PMID 32296183]; IQGAP1 (IntAct/BioGRID/HPRD) [PMID 17853893]; IRF2BPL (IntAct/BioGRID) [PMID 35044719]; ITPRID2 (IntAct/BioGRID) [PMID 35044719, 37219487]; ITSN1 (IntAct/BioGRID) [PMID 15256501, 35914814]; JUN (BioGRID) [PMID 17538020]; KCNN4 (BioGRID) [PMID 20720181]; KIAA1328 (IntAct/BioGRID) [PMID 32296183]; KIF5A (BioGRID) [PMID 15256501]; KIFC3 (IntAct/BioGRID) [PMID 25416956]; KLK5 (IntAct/BioGRID) [PMID 25640309].
TSG101 interacts with KLK6 (IntAct/BioGRID) [PMID 25640309]; KRT13 (IntAct/BioGRID) [PMID 25416956]; KRT15 (IntAct/BioGRID/HPRD) [PMID 16189514]; KRT16 (IntAct/BioGRID) [PMID 32296183]; KRT18 (IntAct/BioGRID) [PMID 19549727, 32296183]; KRT31 (IntAct/BioGRID) [PMID 25416956, 32296183]; KRT34 (IntAct/BioGRID) [PMID 32296183]; KRT35 (IntAct/BioGRID) [PMID 32296183]; KRT75 (IntAct/BioGRID) [PMID 32296183]; LAMC1 (BioGRID) [PMID 35271311]; LAMP2 (BioGRID) [PMID 29859188]; LAP3 (IntAct) [PMID 19549727]; LARP1 (BioGRID) [PMID 19542561]; LCN2 (IntAct/BioGRID) [PMID 32296183]; LENG8 (IntAct/BioGRID) [PMID 32296183]; LGALS9 (BioGRID) [PMID 31995728]; LITAF (IntAct/BioGRID) [PMID 16118794, 25963657]; LNX1 (IntAct/BioGRID) [PMID 32296183]; LRRFIP1 (IntAct/BioGRID) [PMID 35044719]; LRRK2 (IntAct) [PMID 31046837]; LRSAM1 (IntAct/BioGRID/HPRD) [PMID 15256501, 16189514, 18077552, 19542561, 19549727, 25416956 and 3 more]; MAPT (IntAct) [PMID 26269332]; MCM7 (BioGRID) [PMID 33961781]; MDC1 (IntAct) [PMID 37100772]; MDM2 (BioGRID/HPRD) [PMID 11172000, 17060450].
TSG101 interacts with MGRN1 (IntAct/BioGRID) [PMID 17229889, 19549727, 19703557, 25416956, 37219487]; MKRN3 (IntAct/BioGRID) [PMID 19549727]; MLKL (BioGRID) [PMID 34999730]; MOV10 (BioGRID) [PMID 22658674]; MTA3 (IntAct/BioGRID) [PMID 25640309]; MVB12A (BioGRID) [PMID 20654576, 24284069, 26344197, 27609421, 35271311, 35831314]; MVB12B (BioGRID) [PMID 20654576, 27609421, 35271311]; MYD88 (BioGRID) [PMID 28483816]; MZB1 (IntAct/BioGRID) [PMID 32296183]; N4BP2L2 (HPRD) [PMID 15039775]; NCBP1 (BioGRID) [PMID 35044719]; NDRG1 (BioGRID) [PMID 26344197]; NDUFA13 (IntAct) [PMID 19549727]; NEDD4 (BioGRID) [PMID 16138902, 36642186]; NELFCD (IntAct) [PMID 19549727]; NF2 (BioGRID) [PMID 26549023]; NFKB2 (BioGRID) [PMID 19542561]; NIF3L1 (BioGRID) [PMID 26344197]; NONO (BioGRID) [PMID 19542561]; NPC1 (BioGRID) [PMID 33144569]; NR3C1 (BioGRID/HPRD) [PMID 10508170, 15657031]; NT5DC2 (IntAct) [PMID 19549727]; NTRK1 (BioGRID) [PMID 25921289]; NUFIP2 (BioGRID) [PMID 19542561]; NUP214 (IntAct/BioGRID) [PMID 35044719].
TSG101 interacts with NXF1 (BioGRID) [PMID 22658674]; OGT (BioGRID) [PMID 32994395]; ONECUT1 (BIND) [PMID 14988562]; ORC1 (IntAct) [PMID 19549727]; PABPC1 (BioGRID) [PMID 19542561]; PABPC4 (BioGRID) [PMID 19542561]; PALLD (BioGRID) [PMID 26344197]; PCK2 (IntAct/BioGRID) [PMID 26496610]; PDCD6 (IntAct/BioGRID) [PMID 18256029, 27716508]; PDCD6IP (BIND/IntAct/BioGRID/HPRD) [PMID 14505569, 14505570, 14519844, 16004603, 17174262, 17229889 and 8 more]; PDE2A (BioGRID) [PMID 33087821]; PDLIM7 (IntAct/BioGRID) [PMID 25416956, 28514442, 32296183]; PEG10 (BioGRID) [PMID 30450735]; PIAS1 (BioGRID) [PMID 30217970]; PIGQ (IntAct) [PMID 19549727]; PIP4P2 (IntAct) [PMID 37219487]; PKNOX2 (IntAct/BioGRID) [PMID 32296183]; PLEKHA4 (BioGRID) [PMID 31091453]; POLD2 (IntAct) [PMID 19549727]; PPFIBP2 (IntAct/BioGRID/HPRD) [PMID 16189514]; PPP1R13B (IntAct/BioGRID) [PMID 32296183]; PRDM16 (BioGRID) [PMID 32296183]; PRKN (BioGRID) [PMID 35256949, 35509820]; PRNP (BioGRID) [PMID 36543142]; PROM1 (BioGRID) [PMID 29760280, 30873590].
TSG101 interacts with PRRC1 (IntAct/BioGRID) [PMID 35044719]; PRSS50 (IntAct/BioGRID) [PMID 25640309]; PTPN23 (IntAct/BioGRID) [PMID 17174262, 26456826]; QKI (BioGRID) [PMID 30217970]; RAB11FIP3 (BioGRID) [PMID 22348143]; RAB11FIP4 (BioGRID) [PMID 22348143]; RAB5A (BioGRID) [PMID 27764233]; RAB7A (BioGRID) [PMID 27764233, 29859188]; RAB9A (BioGRID) [PMID 29859188]; RAD18 (IntAct/BioGRID) [PMID 19549727]; RASL10B (IntAct/BioGRID) [PMID 25640309]; RBPMS (IntAct/BioGRID) [PMID 27107012]; RNF111 (IntAct/BioGRID) [PMID 19549727]; RNF126 (IntAct/BioGRID) [PMID 19549727]; RNF41 (IntAct/BioGRID) [PMID 19549727]; ROCK1 (IntAct/BioGRID/HPRD) [PMID 17853893]; RPS27A (HPRD) [PMID 11916981]; RRM2 (IntAct) [PMID 19549727]; S1PR1 (BioGRID) [PMID 33961781]; S1PR4 (BioGRID) [PMID 33961781]; SARS1 (BioGRID) [PMID 26344197]; SCAMP3 (BioGRID/HPRD) [PMID 19158374]; SCARA5 (IntAct/BioGRID) [PMID 32296183]; SCGB3A1 (IntAct/BioGRID) [PMID 25640309]; SCN2B (BioGRID) [PMID 33961781].
TSG101 interacts with SCNN1A (BioGRID) [PMID 14556380]; SCRIB (IntAct) [PMID 19549727]; SEC16A (BioGRID) [PMID 19542561]; SEC23IP (BioGRID) [PMID 19542561]; SEC24B (BioGRID) [PMID 19542561]; SETX (BioGRID) [PMID 33961781]; SFPQ (BioGRID) [PMID 19542561]; SH2D3A (IntAct) [PMID 19549727]; SH3GLB2 (BioGRID) [PMID 30217970]; SH3KBP1 (BioGRID) [PMID 26344197]; SHANK3 (IntAct/BioGRID) [PMID 21653829]; SLC25A41 (BioGRID) [PMID 33961781]; SMARCC2 (IntAct) [PMID 19549727]; SMCHD1 (BioGRID) [PMID 26344197]; SNAPIN (IntAct/BioGRID) [PMID 32296183]; SNCA (BioGRID) [PMID 36634849]; SNF8 (BIND/BioGRID/HPRD) [PMID 14505570, 16973552]; SNW1 (IntAct) [PMID 20467437]; SNX32 (BioGRID) [PMID 30217970]; STAM (BioGRID) [PMID 35271311]; STAM2 (BioGRID) [PMID 26344197, 35271311]; STK11 (IntAct/BioGRID) [PMID 25640309]; SYCE1 (IntAct/BioGRID) [PMID 25416956, 32296183]; TAF1 (BIND) [PMID 12808131]; TAF1A (BioGRID) [PMID 35271311].
TSG101 interacts with TATDN1 (BioGRID) [PMID 26344197]; TAX1BP1 (IntAct/BioGRID) [PMID 25416956, 32296183]; TEX11 (BioGRID) [PMID 30217970]; TFF1 (IntAct/BioGRID) [PMID 25640309]; TFG (IntAct/BioGRID) [PMID 19542561, 26496610]; TFIP11 (IntAct/BioGRID) [PMID 32296183]; TGOLN2 (BioGRID) [PMID 35696571]; THOC7 (IntAct) [PMID 19549727]; THRB (BioGRID) [PMID 10508170]; THRSP (IntAct/BioGRID) [PMID 25640309]; TNIP1 (IntAct/BioGRID) [PMID 32296183, 33961781, 36898370]; TNIP2 (BioGRID) [PMID 27609421]; TNKS1BP1 (BioGRID) [PMID 19542561]; TNNT3 (BIND/BioGRID) [PMID 15604093]; TOLLIP (BioGRID) [PMID 33545068]; TOM1 (BioGRID) [PMID 18367816]; TOM1L1 (IntAct/BioGRID/HPRD) [PMID 15611048, 37219487]; TP53 (BioGRID/HPRD) [PMID 11172000]; TRAIP (IntAct/BioGRID) [PMID 19549727]; TRIM23 (IntAct/BioGRID) [PMID 19549727]; TRIM25 (BioGRID) [PMID 26344197]; TRIM35 (IntAct/BioGRID) [PMID 19549727]; TRIM46 (IntAct/BioGRID) [PMID 19549727]; TRIM47 (BioGRID) [PMID 19542561]; TRIM54 (IntAct/BioGRID) [PMID 32296183].
TSG101 interacts with TRIM67 (BioGRID) [PMID 36215168]; TRIM74 (IntAct/BioGRID) [PMID 19549727]; TRIML2 (IntAct/BioGRID) [PMID 32296183]; UBA52 (BIND/HPRD) [PMID 11916981, 15053872]; UBAP1 (IntAct/BioGRID) [PMID 21757351, 22405001, 24284069, 26344197, 26456826, 27609421 and 4 more]; UBB (IntAct/HPRD) [PMID 11916981, 15053872]; UBC (IntAct/BioGRID/HPRD) [PMID 11916981, 12006492, 15053872, 19542561, 26456826, 26496610 and 2 more]; UBE2I (BioGRID) [PMID 26344197]; UBE2U (BioGRID) [PMID 33961781]; UBQLN2 (BioGRID) [PMID 33277362]; UMAD1 (BioGRID) [PMID 35271311]; UPF1 (BioGRID) [PMID 19542561]; USF3 (IntAct/BioGRID) [PMID 35044719]; USHBP1 (IntAct/BioGRID) [PMID 25416956]; VASP (BioGRID) [PMID 19542561]; VCP (BioGRID) [PMID 23383273, 29540532]; VPS11 (IntAct/BioGRID) [PMID 19549727]; VPS13D (BioGRID) [PMID 33623047]; VPS25 (BioGRID) [PMID 35271311]; VPS28 (BIND/IntAct/BioGRID/HPRD) [PMID 11134028, 11916981, 12663786, 14505570, 14519844, 15218037 and 16 more]; VPS36 (BIND/BioGRID/HPRD) [PMID 14505570, 16973552, 27764233]; VPS37A (BIND/IntAct/BioGRID/HPRD) [PMID 15218037, 15240819, 15604093, 21757351, 22405001, 24284069 and 7 more]; VPS37B (BIND/IntAct/BioGRID/HPRD) [PMID 15218037, 15240819, 17853893, 19542561, 22405001, 22939629 and 5 more]; VPS37C (IntAct/BioGRID/HPRD) [PMID 15509564, 21757351, 24284069, 25416956, 26344197, 27609421 and 2 more]; VPS37D (IntAct/BioGRID/HPRD) [PMID 15218037, 28514442, 33961781].
TSG101 interacts with VRK3 (IntAct) [PMID 19549727]; WARS1 (BioGRID) [PMID 26344197]; WASHC1 (BioGRID) [PMID 32296183]; WDR12 (BioGRID) [PMID 22939629]; WDR26 (BioGRID) [PMID 19542561]; WDR5 (BioGRID) [PMID 25666610]; WWOX (BioGRID) [PMID 30619736]; WWP2 (BioGRID) [PMID 31048545]; XPO1 (BioGRID) [PMID 22939629, 26673895]; YBX1 (BioGRID) [PMID 26343856]; YLPM1 (IntAct/BioGRID) [PMID 35044719]; ZDHHC23 (BioGRID) [PMID 33961781]; ZFYVE16 (BioGRID) [PMID 34761192]; ZFYVE9 (BioGRID) [PMID 23222715]; ZWINT (IntAct/BioGRID) [PMID 32296183].
TSG101 is in a complex with MVB12A (IntAct) [PMID 14681455, 17145965, 18005716, 32424346]; MVB12B (IntAct) [PMID 14681455, 17145965, 18005716, 32424346]; UBAP1 (IntAct) [PMID 14681455, 17145965, 18005716, 21757351, 22405001, 32424346]; VPS28 (IntAct/CORUM) [PMID 14681455, 15218037, 15509564, 17145965, 18005716, 21757351 and 2 more]; VPS37A (IntAct) [PMID 14681455, 17145965, 18005716, 21757351, 22405001, 32424346]; VPS37B (IntAct/CORUM) [PMID 14681455, 15218037, 17145965, 18005716, 21757351, 22405001 and 1 more]; VPS37C (IntAct/CORUM) [PMID 14681455, 15509564, 17145965, 18005716, 21757351, 22405001 and 1 more]; VPS37D (IntAct) [PMID 14681455, 17145965, 18005716, 21757351, 22405001, 32424346].